LY392098
Homo sapiens, Probes & Drugs

Targets (4):
- GRIA3 (glutamate ionotropic receptor AMPA type subunit 3): allosteric modulator; biochemical pActivity 5.72
- GRIA1 (glutamate ionotropic receptor AMPA type subunit 1): allosteric modulator; biochemical pActivity 5.75
- GRIA4 (glutamate ionotropic receptor AMPA type subunit 4): allosteric modulator; biochemical pActivity 6.7; cellular pActivity 5.36
- GRIA2 (glutamate ionotropic receptor AMPA type subunit 2): allosteric modulator; biochemical pActivity 6.66
